Set: IQCA1-AS1
Species: Homo sapiens
Database: Enrichr library lncHUB lncRNA Co-Expression
Set type: genes whose expression correlates most with the named gene across public RNA-seq samples
Resource: https://amp.pharm.mssm.edu/lnchub/

Genes (100):
- AFAP1L2 (actin filament associated protein 1 like 2)
- AFF1 (ALF transcription elongation factor 1)
- AK1 (adenylate kinase 1)
- APLP2 (amyloid beta precursor like protein 2)
- ARMCX2 (armadillo repeat containing X-linked 2)
- ATP13A4 (ATPase 13A4)
- B3GNT9 (UDP-GlcNAc:betaGal beta-1,3-N-acetylglucosaminyltransferase 9)
- BBS1 (Bardet-Biedl syndrome 1)
- BBS12 (Bardet-Biedl syndrome 12)
- BDH2 (3-hydroxybutyrate dehydrogenase 2)
- BMAL1 (basic helix-loop-helix ARNT like 1)
- C16orf46 (chromosome 16 open reading frame 46)
- C22orf39 (chromosome 22 open reading frame 39)
- CCDC148 (coiled-coil domain containing 148)
- CLN5 (CLN5 lysosomal BMP synthase)
- CLU (clusterin)
- CPQ (carboxypeptidase Q)
- CPVL (carboxypeptidase vitellogenic like)
- CRYGN (crystallin gamma N)
- CTSB (cathepsin B)
- CYRIA (CYFIP related Rac1 interactor A)
- DAPK2 (death associated protein kinase 2)
- DOCK3 (dedicator of cytokinesis 3)
- DOCK9 (dedicator of cytokinesis 9)
- DRC11 (dynein regulatory complex subunit 11)
- DTX4 (deltex E3 ubiquitin ligase 4)
- DUOX1 (dual oxidase 1)
- DUOXA1 (dual oxidase maturation factor 1)
- ECRG4 (ECRG4 augurin precursor)
- ENTPD1 (ectonucleoside triphosphate diphosphohydrolase 1)
- ENTREP1 (endosomal transmembrane epsin interactor 1)
- EPHA4 (EPH receptor A4)
- FOXE1 (forkhead box E1)
- FRMD3 (FERM domain containing 3)
- FSCN2 (fascin actin-bundling protein 2, retinal)
- FZD1 (frizzled class receptor 1)
- GABRB2 (gamma-aminobutyric acid type A receptor subunit beta2)
- GAL3ST3 (galactose-3-O-sulfotransferase 3)
- GINM1 (glycosylated integral membrane protein 1)
- GRAMD2B (GRAM domain containing 2B)
- HEG1 (heart development protein with EGF like domains 1)
- HHEX (hematopoietically expressed homeobox)
- HIRA (histone cell cycle regulator)
- ID4 (inhibitor of DNA binding 4)
- INPP5J (inositol polyphosphate-5-phosphatase J)
- ITGA9 (integrin subunit alpha 9)
- KCNJ15 (potassium inwardly rectifying channel subfamily J member 15)
- KCNJ16 (potassium inwardly rectifying channel subfamily J member 16)
- LCA5 (lebercilin LCA5)
- LCN12 (lipocalin 12)
- LIPG (lipase G, endothelial type)
- LMBRD1 (LMBR1 domain containing 1)
- LMO3 (LIM domain only 3)
- LPCAT2 (lysophosphatidylcholine acyltransferase 2)
- LTBP3 (latent transforming growth factor beta binding protein 3)
- MGAT4C (MGAT4 family member C)
- MIEF2 (mitochondrial elongation factor 2)
- MTCH1 (mitochondrial carrier 1)
- MUC15 (mucin 15, cell surface associated)
- NKX2-1 (NK2 homeobox 1)
- NOD1 (nucleotide binding oligomerization domain containing 1)
- NPC2 (NPC intracellular cholesterol transporter 2)
- NPNT (nephronectin)
- PAX8 (paired box 8)
- PBXIP1 (PBX homeobox interacting protein 1)
- PDE8B (phosphodiesterase 8B)
- PLPP3 (phospholipid phosphatase 3)
- PPP1R14C (protein phosphatase 1 regulatory inhibitor subunit 14C)
- PPP1R21 (protein phosphatase 1 regulatory subunit 21)
- PTCHD4 (patched domain containing 4)
- RAPGEF3 (Rap guanine nucleotide exchange factor 3)
- RNF146 (ring finger protein 146)
- RSPH6A (radial spoke head 6 homolog A)
- RTL4 (retrotransposon Gag like 4)
- SFTA3 (surfactant associated 3)
- SHE (Src homology 2 domain containing E)
- SLC17A5 (solute carrier family 17 member 5)
- SLC25A29 (solute carrier family 25 member 29)
- SLC27A6 (solute carrier family 27 member 6)
- SLC41A1 (solute carrier family 41 member 1)
- SNX1 (sorting nexin 1)
- SNX5 (sorting nexin 5)
- SPMIP8 (sperm microtubule inner protein 8)
- SPRING1 (SREBF pathway regulator in golgi 1)
- ST3GAL5 (ST3 beta-galactoside alpha-2,3-sialyltransferase 5)
- ST6GAL2 (ST6 beta-galactoside alpha-2,6-sialyltransferase 2)
- STK33 (serine/threonine kinase 33)
- STX12 (syntaxin 12)
- TCERG1L (transcription elongation regulator 1 like)
- TCTN3 (tectonic family member 3)
- TG (thyroglobulin)
- TMEM243 (transmembrane protein 243)
- TSHR (thyroid stimulating hormone receptor)
- VSTM4 (V-set and transmembrane domain containing 4)
- WDR86 (WD repeat domain 86)
- ZBED2 (zinc finger BED-type containing 2)
- ZBTB4 (zinc finger and BTB domain containing 4)
- ZNF19 (zinc finger protein 19)
- ZNF319 (zinc finger protein 319)
- ZSCAN18 (zinc finger and SCAN domain containing 18)
